Organism: Homo sapiens
Source: Rat Genome Database disease ontology annotations
Evidence codes: EXP inferred from experiment; IAGP association of genotype and phenotype; ISS sequence or structural similarity

Genes annotated directly (2):
- PKP2 (plakophilin 2): IAGP from ClinVar PMID:25351510
- TTR (transthyretin): EXP from CTD PMID:9717013; IAGP from ClinVar; IAGP from OMIM; 70 more

Disease: hereditary systemic amyloidosis 1
An amyloidosis that is characterized by a loss of sensation in the extremities, cardiomyopathy, nephropathy, vitreous opacities, and CNS amyloidosis resulting from abnormal deposits of amyloid protein in the body's organs and tissues and has material basis in autosomal dominant inheritance of mutations in the TTR gene.
Identifier: DOID:0050638
Synonyms: amyloidogenic transthyretin amyloidosis; ATTR amyloidosis; ATTRm amyloidosis; Corino de Andrade's disease; familial transthyretin amyloidosis; familial transthyretin cardiac amyloidosis
Parent terms: is a autosomal dominant disease; is a heart disease; is a Familial Amyloid Polyneuropathies
